Organism: Homo sapiens
Source: Harmonizome dataset GeneRIF Biological Term Annotations
Set type: biological term
Association: gene-biological term associations from literature-supported statements describing functions of genes
Measurement: association by literature curation

Genes (9):
RPS6KB1, ELAVL1, FLNA, SLC31A1, SIRT2, VDR, FXN, SIRT1, CALCR

Set: ctr
